# dilated heart

Organism: Mus musculus
Source: Mouse Genome Informatics, Mammalian Phenotype annotations of single-gene genotypes

stretched or widened aperture of one or more of the luminal spaces of the heart, usually with an increase in contained fluid

Genes whose perturbation gives this phenotype (29):
- 3425401B19Rik (RIKEN cDNA 3425401B19 gene): 3425401B19Rik<em1Liyu>/3425401B19Rik<em1Liyu> PMID:38950288
- Abcc9 (ATP-binding cassette, sub-family C member 9): Abcc9<em3Nich>/Abcc9<em3Nich> PMID:33529173; Abcc9<em3Nich>/Abcc9<+> PMID:33529173
- Abi1 (abl interactor 1): Abi1<tm1.2Lko>/Abi1<tm1.2Lko> PMID:21482783
- Ace (angiotensin I converting enzyme): Ace<tm7Keb>/Ace<tm7Keb> PMID:15331425
- Arid3b (AT-rich interaction domain 3B): Arid3b<tm1Take>/Arid3b<tm1Take> PMID:16530748
- Csnk2a1 (casein kinase 2, alpha 1 polypeptide): Csnk2a1<tm1Dcs>/Csnk2a1<tm1Dcs> PMID:17954558
- Dnm1l (dynamin 1-like): Dnm1l<Py>/Dnm1l<+> PMID:20585624
- Fkbp1a (FK506 binding protein 1a): Fkbp1a<tm1Zuk>/Fkbp1a<tm1Zuk> PMID:9461216
- Flna (filamin, alpha): Flna<tm1.2Caw>/Flna<+> PMID:17172441
- G6pdx (glucose-6-phosphate dehydrogenase X-linked): G6pdx<tm1Luz>/Y PMID:12169625
- Hand1 (heart and neural crest derivatives expressed 1): Hand1<tm2(Hand1)Abfi>/Hand1<tm2(Hand1)Abfi> PMID:20737509
- Hsd17b7 (hydroxysteroid (17-beta) dehydrogenase 7): Hsd17b7<tm1Mpo>/Hsd17b7<tm1Mpo> PMID:20185768
- Igf2r (insulin-like growth factor 2 receptor): Igf2r<tm1.1(IGF2R)Arte>/Igf2r<+> PMID:23468951
- Klf15 (Kruppel-like transcription factor 15): Klf15<tm1Jain>/Klf15<tm1Jain> PMID:17438289
- Lias (lipoic acid synthetase): Lias<nehe>/Lias<nehe> PMID:20450902
- Lmod2 (leiomodin 2 (cardiac)): Lmod2<tm1(KOMP)Vlcg>/Lmod2<tm1(KOMP)Vlcg> PMID:26487682
- Mir1a-2 (microRNA 1a-2): Mir1a-2<tm1Dsr>/Mir1a-2<tm1Dsr> PMID:17397913
- Mrgprd (MAS-related GPR, member D): Mrgprd<tm5Mjz>/Mrgprd<tm5Mjz> PMID:30339496
- Mto1 (mitochondrial tRNA translation optimization 1): Mto1<Gt(G019A03)Wrst>/Mto1<Gt(G019A03)Wrst> PMID:25506927
- Nox4 (NADPH oxidase 4): Nox4<tm1.1Ams>/Nox4<tm1.1Ams> PMID:20921387
- Pak4 (p21 (RAC1) activated kinase 4): Pak4<tm1Amin>/Pak4<tm1Amin> PMID:14517283
- Smarcd3 (SWI/SNF related BAF chromatin remodeling complex subunit D3): Smarcd3<tm1.2Bbr>/Smarcd3<tm1.2Bbr> PMID:29183906
- Speg (SPEG complex locus): Speg<tm1Mkap>/Speg<tm1Mkap> PMID:19118250
- Sptan1 (spectrin alpha, non-erythrocytic 1): Sptan1<Gt(RRQ171)Byg>/Sptan1<Gt(RRQ171)Byg> PMID:22159418
- Srd5a3 (steroid 5 alpha-reductase 3): Srd5a3<Gt(OST436695)Lex>/Srd5a3<Gt(OST436695)Lex> PMID:20637498
- Tnnt2 (troponin T2, cardiac): Tnnt2<tm1Mmto>/Tnnt2<tm1Mmto> PMID:18671960
- Ubp1 (upstream binding protein 1): Ubp1<tm1Jmc>/Ubp1<tm1Jmc> PMID:15282311
- Vcan (versican): Vcan<Tg(Hoxa1)1Chm>/Vcan<Tg(Hoxa1)1Chm> PMID:9188753
- Wasl (WASP like actin nucleation promoting factor): Wasl<tm1Sbs>/Wasl<tm1Sbs> PMID:11584271

Further genes annotated to more specific terms (188):
A1cf, Abca5, Abl1, Ace2, Ackr3, Acot12, Adam19, Adgrg6, Adipoq, Adra2b, Agtr2, Aifm1, Alpk3, Arhgap40, Atp2a2, Atpaf1, b2b904.1Clo, b2b904Clo, Bag5, Baz1b, Bcl6, Cap2, Cav1, Cav3, Chga,
Ckmt2, Cluh, cmy1, cmy2, Cmya5, Col1a2, Cox7a1, Crk, Crkl, Csrp3, Ctnna3, Ctsl, Cyp51, Des, Dsg2, Dusp7, Eddm3b, Edn1, Efcab14, Epha3, Erbb2, Esr2, Fbln5, Fbn1, Fbxw5,
Fes, Fgf16, Fgf9, Fnip1, Foxm1, Gaa, Gab1, Gas2l3, Gata4, Gja1, Gja5, Grem2, Grk2, Gt(ROSA)26Sor, Gys1, Hand2, Hbegf, Hdac7, Hdp1, Hells, Hexim1, Hey2, hlb520, hlb521, Hmox1,
Hnrnpa1, Hoxa3, Hoxb4, Hrc, Htr2b, Hycc1, Ighmbp2, Il6, Irx4, Jarid2, Kcnj8, Kidins220, Kras, Lama4, Lamp2, Large1, Ldb3, Lemd2, Lmna, Lpo, Lrrc10, Ltbp4, Ly6e, Mapkap1, Mcoln1,
Mef2a, Mir1a-1, Mir22, Mlip, Mmp2, Mospd3, Mrps12, Mrtfa, mt-Rnr2, Mybpc3, Myh10, Myh11, Myh6, Myl2, Myl7, Myo18b, Myoz2, Ncam2, Ncf1, Nebl, Nexn, Ngf, Nkx2-5, Nol3, Nos3,
Npr1, Nprl3, Nrg1, Nrp1, Ntf3, Ntrk3, Opa3, Osr1, Pax3, Pcdhgc3, Pdcd1, Pdgfb, Pdgfrb, Pdlim3, Pdlim5, Pdlim7, Phc1, Pierce1, Pikfyve, Pla2g2e, Plce1, Pnpla2, Polg, Ppp1r13l, Ppp1r14d,
Ppp3r1, Ptger4, Ptpn11, Raf1, Rb1cc1, Rbm20, Rxra, Scn5a, Sema3a, Sgcd, Slc4a1, Slc6a4, Slc6a6, Slco2a1, Snx25, Sod2, Srsf10, Ssr1, Synm, Tbx20, Tbx5, Terc, Tgfb2, Th, Timp3,
Tnni3k, Trex1, Trim54, Ttn, Wars1, Wdfy3, Ywhae, Ywhaq, Zdhhc2, Zfp280d, Zfpm2, Zmpste24, Zswim8

Identifier: MP:0004937
Synonyms: cardiac dilation; dilated hearts; heart dilation
Parent terms: is a abnormal heart morphology
Child terms with annotated genes: dilated cardiomyopathy (62); dilated heart atrium (48); dilated heart ventricle (149)
